# negative regulation of fatty acid transport (GO:2000192)

Organism: Homo sapiens
Source: miEAA, GO Annotations indirect mature

microRNAs (2):
hsa-miR-484 hsa-miR-505-3p
